Gene set: PIP2(18:1(11Z)/20:3(5Z,8Z,11Z))
Species: Homo sapiens
Database: Harmonizome dataset HMDB Metabolites of Enzymes
Link: http://www.hmdb.ca/metabolites/HMDB10081
Set type: metabolite
Association: protein-metabolite associations by manual literature curation
Measurement: association by literature curation

Genes (80):
CAVIN2, PLSCR1, PLCG2, PLSCR4, PIGB, PLSCR3, PIGO, PREX1, ATP8A2, PLCB4, ATP9A, PIK3C3, PLCB3, ATP8B4, PLCXD3, PLCE1, PIGV, PTDSS2, PIGL, PLA1A, PIGH, PLCB2, PISD, ATP10B, PIP4P2,
PIK3CD, INPPL1, PIGY, PLCD1, ATP11C, PITPNM3, PITPNB, PLSCR2, PLCXD2, PLCXD1, PIGW, PLSCR5, PIGS, PIGT, PIK3CA, TPTE2, PITPNM1, ATP11B, PLCG1, PITPNA, ATP10A, PIGG, PIGF, PIGU, PIGN,
ATP10D, PIK3CG, PLCH1, ASAP1, PITPNC1, PIGX, PLCD3, ATP8B2, PIGQ, ACAP1, PTDSS1, PLCZ1, INPP5D, PLEKHA8, PIGM, PLTP, PITPNM2, PLCD4, PIGA, PIGZ, PLCB1, ATP11A, PTEN, ATP8B1, ATP8B3,
PIGC, PIP4P1, PLCH2, PIK3CB, ATP8A1
